GOBP_ACTIVATION_OF_JANUS_KINASE_ACTIVITY
Mus musculus, MSigDB 2026.2.Mm, GO biological process

activation of Janus kinase activity

Exact source: GO:0042976

Members (8):
- Il3 (interleukin 3)
- Agtr1a (angiotensin II receptor, type 1a)
- Jak2 (Janus kinase 2)
- Prlr (prolactin receptor)
- Ptk2b (PTK2 protein tyrosine kinase 2 beta)
- Pibf1 (progesterone immunomodulatory binding factor 1)
- Prl3d1 (prolactin family 3, subfamily d, member 1)
- Ghr (growth hormone receptor)
